Gene set: sterol metabolic process (GO:0016125)
Species: Caenorhabditis elegans
Database: WormEnrichr library Coexpression Predicted GO Biological Process 2018
Set type: genes predicted for the term from their co-expression with genes already linked to it

Genes (92):
- aat-5 (Amino Acid Transporter)
- ace-2 (Carboxylic ester hydrolase)
- acl-7 (Phospholipid/glycerol acyltransferase domain-containing protein)
- acy-3 (adenylate cyclase)
- apm-1 (MHD domain-containing protein)
- atgp-1 (Aamy domain-containing protein;alpha-glucosidase)
- bar-1 (Beta-catenin/armadillo-related protein 1)
- C14H10.3 (Pyridoxal-dependent decarboxylase domain-containing protein 1)
- C26B9.5 (Serine protease K12H4.7)
- C38H2.2 (Glycoprotein-N-acetylgalactosamine 3-beta-galactosyltransferase 1)
- camt-1 (Calmodulin-binding transcription activator homolog 1)
- catp-7 (Cation-transporting ATPase)
- ceh-18 (Homeobox protein ceh-18;POU domain protein)
- cnnm-2 (Metal transporter cnnm-2)
- cpz-2 (cathepsin X)
- ctsa-1.2 (Serine carboxypeptidase ctsa-1.2)
- ctsa-2 (Carboxypeptidase)
- cyp-33E1 (CYtochrome P450 family)
- dhhc-2 (Palmitoyltransferase)
- dlk-1 (Mitogen-activated protein kinase kinase kinase dlk-1)
- dpy-31 (Zinc metalloproteinase dpy-31)
- egl-15 (Myoblast growth factor receptor egl-15;receptor protein-tyrosine kinase)
- egl-19 (Voltage-dependent L-type calcium channel subunit alpha)
- egl-8 (1-phosphatidylinositol 4,5-bisphosphate phosphodiesterase;1-phosphatidylinositol 4,5-bisphosphate phosphodiesterase beta egl-8;Phosphoinositide phospholipase C)
- ets-4 (Transcription factor ets-4)
- exc-5 (DH domain-containing protein)
- F09G2.1 (Protein kinase domain-containing protein)
- F21D12.3 (Amino acid transporter transmembrane domain-containing protein)
- F54D1.6 (uncharacterized protein)
- F56F10.1 (Putative serine protease F56F10.1)
- fbl-1 (Fibulin-1)
- fbxl-1 (F-box/LRR-repeat protein fbxl-1)
- fshr-1 (G-protein coupled receptors family 1 profile domain-containing protein)
- fut-8 (Alpha-(1,6)-fucosyltransferase)
- gba-1 (Putative glucosylceramidase 1)
- gcp-2.1 (Glutamate carboxypeptidase 2 homolog)
- gcy-28 (Receptor-type guanylate cyclase gcy-28)
- gpa-17 (G Protein, Alpha subunit)
- gtl-1 (TRPM SLOG domain-containing protein)
- hif-1 (Hypoxia-inducible factor 1;PAS domain-containing protein)
- hlh-11 (Helix-loop-helix protein 11)
- inx-16 (Innexin-16)
- ipp-5 (inositol-polyphosphate 5-phosphatase;putative type I inositol 1,4,5-trisphosphate 5-phosphatase)
- itr-1 (Inositol 1,4,5-trisphosphate receptor itr-1)
- jph-1 (Junctophilin-1)
- kcc-2 (K+/Cl-Cotransporter)
- kin-29 (Serine/threonine-protein kinase kin-29)
- klf-1 (Kruppel-like factor 1)
- kqt-2 (Ion transport domain-containing protein)
- let-23 (Receptor tyrosine-protein kinase let-23;receptor protein-tyrosine kinase)
- lfe-2 (Inositol-trisphosphate 3-kinase homolog)
- lin-18 (Inactive tyrosine-protein kinase RYK)
- lpin-1 (LNS2/PITP domain-containing protein)
- mab-31 (Male abnormal protein mab-31)
- mans-2 (Mannosyl-oligosaccharide 1,2-alpha-mannosidase mans-2)
- mca-2 (Calcium-transporting ATPase)
- mef-2 (MEF2 transcription factor homolog)
- mlk-1 (Mitogen-activated protein kinase kinase kinase mlk-1)
- ncr-1 (NPC intracellular cholesterol transporter 1 homolog 1)
- nhr-8 (Nuclear hormone receptor family member nhr-8)
- nhx-2 (Na(+)/H(+) exchanger protein 2)
- nkb-3 (Sodium/potassium-transporting ATPase subunit beta;putative sodium/potassium-transporting ATPase subunit beta-3)
- nspg-6 (DUF19 domain-containing protein)
- pcp-1 (Putative serine protease pcp-1)
- ppm-2 (putative protein phosphatase 2C T23F11.1)
- prdh-1 (Proline dehydrogenase 1, mitochondrial)
- prk-1 (Serine/threonine-protein kinase 1)
- R07E3.1 (Papain family cysteine protease;Pept_C1 domain-containing protein)
- R09F10.1 (Papain family cysteine protease)
- ras-1 (R-RAS related)
- rfip-1 (FIP-RBD domain-containing protein)
- saeg-1 (Suppressor of activated egl-4 protein 1)
- sesn-1 (Sestrin homolog)
- sma-10 (Leucine-rich repeats and immunoglobulin-like domains protein sma-10)
- snf-3 (Sodium- and chloride-dependent betaine transporter)
- soc-2 (Leucine-rich repeat protein soc-2)
- sulp-7 (SLC26A/SulP transporter domain-containing protein;STAS domain-containing protein)
- svh-2 (Tyrosine-protein kinase receptor svh-2)
- tax-6 (Serine/threonine-protein phosphatase 2B catalytic subunit)
- tni-4 (Troponin I 4)
- tom-1 (Lethal giant larvae homologue 2 domain-containing protein;V-SNARE coiled-coil homology domain-containing protein)
- trak-1 (HAP1 N-terminal domain-containing protein)
- unc-36 (Voltage-dependent calcium channel unc-36)
- unc-43 (Calcium/calmodulin-dependent protein kinase II association-domain domain-containing protein;Calcium/calmodulin-dependent protein kinase type II)
- unc-49 (Gamma-aminobutyric acid receptor subunit beta;Neur_chan_memb domain-containing protein;Neurotransmitter-gated ion-channel ligand-binding domain-containing protein;Neurotransmitter-gated ion-channel transmembrane domain-containing protein;uncharacterized protein)
- unc-82 (Protein kinase domain-containing protein)
- vha-5 (V-type proton ATPase 116 kDa subunit a 2)
- Y32F6A.4 (Amino acid transporter transmembrane domain-containing protein)
- Y32F6B.1 (Solute carrier organic anion transporter family member)
- Y51A2D.13 (PLD phosphodiesterase domain-containing protein)
- zipt-13 (Zrt (ZRT), Irt- (IRT-) like Protein Transporter)
- zipt-2.1 (Zinc transporter ZIP3)
